pigment granule maturation
Danio rerio, Gene Ontology annotations

Steps required to form a membrane-bounded organelle into a pigment granule containing pigment. Maturation is a developmental process, independent of morphogenetic (shape) change, that is required for a cell or structure to attain its fully functional state.

Identifier: GO:0048757
Parent terms: is a developmental maturation; is a cellular pigment accumulation; part of pigment cell differentiation
Child terms with annotated genes: endosome to pigment granule transport (1)
Aspect: biological process
Evidence codes: IMP mutant phenotype

Genes annotated directly (2):
- vps18 (VPS18 core subunit of CORVET and HOPS complexes): acts upstream of or within, IMP PMID:16000385; IMP PMID:16827750
- nsfb (N-ethylmaleimide-sensitive factor b): acts upstream of or within, IMP PMID:26618645
